Transcription factor: ZBTB33 (zinc finger and BTB domain containing 33)
Species: Homo sapiens
Database: ChEA3 tissue library, fibroblast
Content: genes co-expressed with the factor in samples of this tissue

Co-expressed genes (300):
PRDM13, FAM199X, BARHL2, HOXD13, HEY1, CDX2, E2F6P4, EN2, AMOT, POU4F1, HS6ST2, ZNF24, NKX2-5, NKX2-4, PDX1, RADX, CD207, CA2, RPS2, RPL39, ESX1, RPRD1A, TOMM20, RHOXF1P3, LBX1,
NUP62CL, GLO1, CA8, CCDC117, EXO1, RP6-24A23.6, NUP133, IRS4, ZCCHC12, RNF138, CDC7, ZNF768, PLS3, CDC25A, SPINK2, DDX3X, TOP2B, ZNF146, OBI1, GPR27, DESI2, SLAIN1, HMX1, CLEC4F, DADB-110M10.7,
XXBAC-BPG32J3.19, RPEP3, ST13, MTCYBP32, RPS4X, CEBPG, GABPA, MIER3, SMIM45, LATS1, HOXB9, NUP205, PANK3, DENND11, ZNF711, DIS3, NHLH2, SHISA8, KLHL15, COQ8A, BCOR, LBR, CKMT1B, BTBD1, DUSP15,
SLC30A9, PHF6, HMGN1, RPL4, SPDYC, SMARCA5, HAPLN2, NKRF, AGPS, NRAS, PARP1, FBXO28, HNRNPU, CTNNB1, OR1F1, LMBR1, DIPK1B, AGTPBP1, ALX1, GBX1, ZNF664, ARL5B, SRSF1, FEM1B, CSDE1,
EIF4G2, LRRC40, CAPRIN1, DDX17, MIB1, TSC22D3, PPP1CC, U2SURP, DUSP9, API5, C21orf91, HSPA13, USP1, FOXN4, RP5-862P8.2, TFAM, LIN9, MAPK15, HEATR1, RAP2A, FOXC1, PROK2, ZRANB2, HDAC2, ZBTB6,
SRPK1, ERI2, ELP1, GNA13, RLIM, RBM11, RPL41P2, BEX2, RAC3, CRKL, DARS2, UBA2, SCYL2, SERBP1, TUBBP5, BTAF1, HAUS6, CKMT1A, G3BP2, RMND5A, LRATD2, KRTAP19-1, MAGEB18, ATL2, SOCS4,
PPM1E, TOMM70, SNX10, NAA50, NUS1, GSTM3P1, DHX9, CYP4F32P, ZNF644, RBM26, HPCAL4, CCNJ, CCNG1, RP11-364B14.3, ZNF703, SMAD5, CCT4, PUM1, YTHDF3, TAF4B, OLIG1, RANP4, RBM12, TBC1D4, PAQR3,
PAPOLA, KLF12, RBBP4, SF3B1, GPBP1, PPP4R2, BLTP3B, KLHL9, PTP4A1, MED13, XPO1, PYGL, HS2ST1, EGLN1, EEF1G, FLT4, DHFR, NUP153, RHOXF1P1, HNRNPK, RRP1B, ZNF322, CSPG5, CHML, SNX18P8,
C5orf24, RPL6, RBM27, NCKAP1, IARS2, GPR180, JMY, MARCKSL1, ATAD1, FBXL3, BEX4, AFDN, SLC25A36, ELMOD2, LANCL1, MAGEB2, CCSAP, LRCH2, PIBF1, TWF1, EPC2, AP000936.1, DTL, ZBBX, APPL1,
ENOPH1, KCTD12, HOOK1, RIBC1, SMIM15, HACD3, TXLNG, TM9SF3, MERTK, CRYGD, EIF3E, YOD1, MATR3, PKN2, EPB41, AD000091.3, CLDN12, TMEM167A, NUP210, HLTF, ZNF658, F2R, DLAT, USP24, RANBP2,
POLR2B, CGGBP1, RAB6A, WDR3, CBY2, TRAPPC8, SRP9, TM9SF2, LRBA, ZNF41, AGL, BRWD1, RNF19B, IARS1, DCLRE1A, PPP4R3A, KHDRBS1, SP1, SMARCAD1, SUCO, GPR50, NUDT21, ALG10B, LIPI, SCML1,
ZDBF2, SH3BGRL, WDR26, FBXW11, DCAF17, PHF3, RBM12B, TAF5L, KLHL14, ABHD13, NUP155, LRPPRC, BORA, NDC1, MORF4L2, CMPK1, SUB1, AHCTF1, IPO7, ZNF770, ZNF708, FNBP1L, MYO3A, NPM1, NCAPD3
